Disease: Immune Deficiency Disease
Species: Homo sapiens
Database: Rat Genome Database disease ontology annotations
Identifier: DOID:9004654
Parent terms: is a primary immunodeficiency disease
Evidence codes: ISO sequence orthology

Genes annotated directly (2):
- IL2RG (interleukin 2 receptor subunit gamma): ISO PMID:29688994
- RAG1 (recombination activating 1): ISO PMID:29688994
